Organism: Homo sapiens
Source: Harmonizome dataset GeneSigDB Published Gene Signatures
Set type: PubMedID
Association: gene-PubMedID associations by PubMedID of publication reporting gene signature
Measurement: association by data aggregation

Genes (35):
ILKAP PDLIM5 SLC10A7 NAAA UAP1 AIFM3 CAPZB CCDC34 MBOAT2 ADD2 EEF1A1 FFAR2 LIPH KCNRG ERICH1 SOCS2 DNAH5 CSMD1 SLC39A6 TUSC3 OSBPL8 SEC14L2 FSTL1 SALL4 PTGR3
DHCR24 PAICS YIPF1 GARNL3 RRN3 TRPM8 RPL4 PTGR1 REPS2 SERHL2

Set: 12874026-Table2
Study: PMID:12874026
Link: http://genesigdb.org/genesigdb/signaturedetail.jsp?signatureId=12874026-Table2
